Abnormal CD8-positive, Alpha Beta T Cell Morphology MP:0005010
Mus musculus, Enrichr library MGI Mammalian Phenotype Level 4 2024

Set type: genes associated with a phenotype
Resource: http://www.informatics.jax.org/

Genes (33):
Il7, Tox, HLA-G, Ccr5, Ctsl, Il23a, Ptpn6, Runx3, Cd44, Bcl2, Ebag9, SLCO1A2, Lepr, Dusp5, Agk, E2f1, Bcl6b, Foxn1, Tnf, Lat, G6pc2, Ptprc, Stat6, Dnajc15, Cd274,
Ets1, Cd8b1, Psmb11, Dock2, Lck, Satb1, Cd8a, Ly75
